Set: XFE progeroid syndrome
Species: Homo sapiens
Database: Enrichr library Rare Diseases AutoRIF ARCHS4 Predictions
Set type: genes associated with a disease
Resource: https://amp.pharm.mssm.edu/geneshot/

Genes (200):
ACSF3 AFG2A AP006285.1 AP006285.2 APBA3 ARHGAP11B ASB18 ASPM ATAD5 ATP6V0A2 AUNIP AURKB B3GALNT2 BIRC5 BMS1 BMS1P2 BRCA1 BRCA2 BUB3 C21orf58 C2orf81 C2orf92 CASP2 CATSPER2 CCDC150
CCDC18 CCNF CDC45 CDT1 CENPE CENPK CEP152 CEP295 CHAF1B CHEK2 CHST12 CIP2A CKAP2L CLSPN COMMD4 CRACR2A CTC-281F24.3 CTCFL CTD-2285G11.1 DBF4B DDX11 DFFA DGCR8 DIAPH3 DLEU1
DNAJC2 DR1 DTYMK E2F2 ESCO2 ESPL1 EXO1 EXOSC10 EXOSC2 FAAP24 FAM221A FANCD2 FANCI FBXO5 FER1L5 GART GEN1 GINS4 GMPPB GTF2H2 HAUS2 HAUS5 HAUS8 HELB INPP5B
IQGAP3 KIF14 KIF15 KIF23 KIF2C KNTC1 MAD2L1 MCM10 MCM4 MCM5 MCM7 MCM8 MDM4 MELK MKI67 MMS22L MPHOSPH9 MPV17L MRPL39 MTFMT NAA15 NCAPG NEIL3 NEMP1 NGDN
NOL9 NOP14 NUGGC NUP107 NUP133 NUP155 NUP43 NUP88 NUSAP1 OAZ3 OLA1P3 ORAI2 ORC1 P2RX5-TAX1BP3 PA2G4 PARP1 PAXIP1 PCDHB1 PCLAF PDPK2P PFAS PLK4 POLA1 POLA2 POLE
POLQ POLR1G POLR2J3 PPIE PPIH PRC1 PRKDC PSMG1 PTCD1 PUS1 QTRT2 RAD51AP1 RAD51C RAD51D RAD54L RBL1 RBM15 RBM28 RFC5 RNASEH2A RP11-252A24.2 RP11-307A17.2 RP5-1174J21.1 RRM1 RRP1
RRP7A SCLY SFI1 SFXN2 SGO2 SIGLEC11 SKA1 SMC1A SMC4 SMYD4 SNRNP40 SNX29P2 SPC24 SPN STAG3L3 STIL SUZ12P1 TADA2A TAF8 TCF23 TCTN2 TFAP4 TICRR TMEM105 TMPO
TONSL TOP2A TP53 TRBV7-6 TRIM59 TRIM73 TTF2 USP20 UTP6 VRK1 WDR62 WDR76 WHAMMP3 XRCC2 XRCC3 ZAN ZGRF1 ZNF121 ZNF141 ZNF26 ZNF814 ZNF850 ZNF891 ZNF99 ZYG11A
